CDK1 (cyclin dependent kinase 1)
Homo sapiens, KEA3, PhosphoSitePlus 2021 library

Content: substrates from PhosphoSitePlus

Substrates (319):
CENPC, PBK, U2AF2, RBBP8, GJA1, SAMHD1, POLR1G, RGPD6, PYCR2, LIG3, NDEL1, KIFC1, EIF4EBP1, DNMT1, TTK, TMPO, DIAPH1, IREB2, EIF4G2, MCL1, LRRK1, TCOF1, STMN1, UIMC1, PML,
DTL, VCPIP1, STK3, SGO1, GAPVD1, LDHA, RFC1, CANX, CDCA5, ZMYM3, VIM, DSN1, CDCA8, DCTN6, PHF8, USP14, SP1, SPAG5, NUSAP1, CHEK1, PTPN2, BARD1, CSNK2B, SIRT1, PKN1,
DISC1, TOB2, TPX2, KIF20B, KAT7, RAB5B, ERCC6L, SUPT5H, PPP1CA, ORC6, CARHSP1, UBE2I, BIRC5, TOP2A, FOXK2, NAGK, EEF2K, TP73, USP16, WWTR1, KMT5A, EPN1, RCC1, RAB11FIP3, CUEDC2,
EFHD2, ECT2, LATS1, RAD9A, TERF1, PI4KB, DNM2, AHNAK, RSF1, NUP98, USP9X, VGLL4, NHERF1, PDS5B, USP24, NME2, EPB41, RPS3, GIGYF2, CDCA2, AKAP12, ANAPC4, PITPNM1, OGFR, PPP6R2,
DNM1L, GATA2, FANCG, ODF2, TP53, BCL2, CLASP2, ADD1, SIRT3, RECQL5, SUN1, ATG13, RGPD3, NUAK1, KMT2E, NDUFV3, IL16, RGPD4, NANOG, LMNA, NCOA3, KIF2C, RGPD8, PRPS1, BLM,
PRC1, ARHGAP19, LIG1, CREB1, TFCP2L1, AJUBA, KPNA2, DDX3X, TPP1, NINL, WWC1, SEPTIN9, RRM2, NCAPG, RANGAP1, KIF22, NDUFB6, LMNB1, KIF20A, NSFL1C, POLR2A, IRS2, UGDH, AMPH, RPA2,
DLGAP5, TK1, ING1, KDM5B, CCNE1, XIAP, MAPK3, NDE1, PIK3C2A, RECQL4, MKI67, MAPK6, KRT8, BUB1, UHRF1, NUCKS1, NIFK, NDUFS2, MEF2C, PPP1R13L, EIF4A3, MTHFR, CKAP2, RPTOR, BORA,
SOD2, PIP5K1C, RPS6KB1, ANAPC1, BUB1B, PDPK1, RNMT, ZC3H11A, SKA3, EIF4G1, MPLKIP, MASTL, PDIA3, EEF1D, AR, TSC1, APP, NUMA1, ABI1, LBR, HMGA1, BAD, RANBP2, WAC, DUT,
TFPT, RB1, APLP2, PTTG2, TIAM1, UNG, FLNA, HNRNPK, TPR, KIF4A, CDC25B, CASP8, TOP2B, WEE1, CREM, CGAS, NCOA1, CDKN2D, ELAVL1, FMNL2, NCAPD3, MAPT, TRIM32, GMPS, DLG1,
ATR, NDUFA12, MCTS1, EP300, OSBP2, PALLD, PIK3C3, BCL9, SSR1, SREBF1, EML3, TEX14, CDKN1A, BRCA1, CDK7, EZH2, SET, NPM1, CDC25C, REPS2, MAP7, CDKN1B, NEDD1, ARHGEF2, NCKAP5L,
BCL2L11, KAT5, YAP1, MCM7, SCML2, KIF11, ITPR1, FOXM1, RAB4A, ZC3HC1, HASPIN, NEK9, USP1, FOXO1, CEP55, NDUFV1, SIRT2, DEPDC1, XPO1, CDC25A, SRRM2, CDC14A, CTTN, NME1, AAK1,
HIF1A, SLBP, TP53BP1, DCTN1, CDC16, EEF2, CDC7, E2F1, CASP9, CCNB1, SQSTM1, TERT, NUCLEOLIN, PKN2, UBE2A, HJURP, HMGCS1, H1-4, LIMD1, CENPA, FEN1, UBXN2B, RAP1GAP, UBAP2L, MAP2K1,
STIM1, TOP1, ATAD5, MDM4, NOLC1, RUNX2, PAICS, CDC27, HMGN5, RUNX1, CSNK2A1, PTPN1, MAP4, CDC23, PRDX1, EGFR, ESPL1, RGCC, NUP50
